Organism: Caenorhabditis elegans
Source: WormEnrichr library Coexpression Predicted GO Cellular Component 2018
Set type: genes predicted for the term from their co-expression with genes already linked to it

Genes (154):
abi-1, acl-11, acl-6, air-1, aka-1, atx-3, bath-42, C01G5.5, C30F12.2, C45G9.2, C55B6.1, cas-2, cchl-1, ccnk-1, ccz-1, cdc-25.1, cdc-48.1, cdc-7, cec-10, cep-1, cmtr-2, cpb-3, cup-5, cutc-1, cyb-2.1,
cyb-2.2, daf-18, deps-1, dgtr-1, drp-1, dsb-1, dsb-2, dvc-1, edc-3, ehbp-1, eif-2A, eri-1, F25H8.2, F26F2.7, F35G2.1, F44B9.8, F44E7.4, F52B5.2, fsn-1, gen-1, gla-3, gld-3, glp-1, gna-2, gon-14,
gon-4, gpd-1, gpd-4, hal-2, him-17, him-3, him-8, hira-1, hop-1, hpr-17, hxk-1, ifet-1, ima-1, ima-2, ire-1, lag-1, meg-1, meg-2, meg-3, meg-4, mel-26, mes-1, mex-5, mex-6, mre-11,
mut-7, natc-1, neg-1, nfx-1, nfyc-1, nish-1, npp-9, nxf-2, oma-2, orc-1, pal-1, pas-2, patr-1, pfkb-1.2, pgs-1, pie-1, pigc-1, pink-1, plk-1, pold-1, pos-1, psf-1, ptp-2, puf-5, rad-51,
rad-54.L, rad-8, rars-2, rbbp-5, rcor-1, rde-3, rmd-1, rpb-3, rpn-5, rpn-9, rpt-1, rpt-2, rpt-3, rtel-1, sahd-1, skpt-1, smc-6, snpc-1.2, spn-4, spo-11, spr-2, spsb-2, srgp-1, supr-1, syp-2,
syp-4, T12C9.7, taf-11.3, tbc-2, tbg-1, tbp-1, tdpt-1, tsp-12, tut-2, uba-1, ufd-3, ugtp-1, usip-1, usp28, vha-7, vps-16, vps-35, vps-39, wago-1, wdr-4, wee-1.3, xpo-3, Y45F3A.9, ythc-2, zim-2,
zipt-11, ZK524.4, ztf-8, zyg-11

Gene list: lytic vacuole membrane (GO:0098852)
